GO term: negative regulation of protein localization to plasma membrane
Species: Bos taurus
Database: Gene Ontology annotations
Description: Any process that stops, prevents or reduces the frequency, rate or extent of protein localization to plasma membrane.
Identifier: GO:1903077
Synonyms: down regulation of protein localisation in plasma membrane; down regulation of protein localization in plasma membrane; down regulation of protein localization to plasma membrane; down-regulation of protein localisation in plasma membrane; down-regulation of protein localization in plasma membrane; down-regulation of protein localization to plasma membrane
Parent terms: is a regulation of protein localization to plasma membrane; is a negative regulation of protein localization to cell periphery; is a negative regulation of protein localization to membrane
Regulates: negatively regulates protein localization to plasma membrane
Child terms with annotated genes: negative regulation of Golgi to plasma membrane protein transport (5); negative regulation of endosome to plasma membrane protein transport (1)
Aspect: biological process
Evidence codes: IEA electronic annotation; ISS sequence or structural similarity

Genes annotated directly (1):
- MEST (mesoderm specific transcript): involved in, ISS

Genes annotated directly: involved in, IEA (9):
MRAP2 NUMB PICALM PID1 PPP2R5A SFN TGFB1 WNK3 WNK4

Further genes annotated to more specific terms (5):
LYPLA1, ALDH7A1, G3MWX2, PKDCC, CSK
